# sensitive to UV during vegetative growth

Organism: Schizosaccharomyces pombe
Source: PomBase single-locus phenotype annotations

A cell phenotype observed in the vegetative growth phase of the life cycle in which cells show increased sensitivity to ultraviolet light.

Genes whose perturbation gives this phenotype (218):
- mms2: mms2delta (deletion, cell growth assay) PMID:16641370
- csk1: csk1delta (deletion, cell growth assay) PMID:18231579
- ria1 (GTPase Ria1): ria1delta (deletion, competitive growth assay) PMID:20537132
- wis1: wis1delta (deletion, cell growth assay) PMID:8557102; wis1delta (deletion, cell growth assay) PMID:9154834
- hhp2: hhp2delta (deletion, cell growth assay) PMID:9092625
- sec65: sec65delta (deletion, cell growth assay) PMID:23173672
- rad9 (checkpoint clamp complex protein Rad9): rad9-S1 (amino_acid_mutation, Not assayed or wild type, cell growth assay) PMID:11058134; rad9-192 (unknown, Not assayed or wild type, cell growth assay) PMID:166019; rad9-192 (unknown, Not assayed or wild type, cell growth assay) PMID:9658208; 12 more
- pap1: caf3-89 (amino_acid_mutation, Not assayed or wild type, cell growth assay) PMID:14758541; caf3-89 (amino_acid_mutation, Not assayed or wild type, cell growth assay) PMID:9211790
- rad31: rad31-1 (unknown, Not assayed or wild type, cell growth assay) PMID:9092625
- tpp1: tpp1delta (deletion, cell growth assay) PMID:34984977
- rhp18 (postreplication repair E3 ubiquitin-protein ligase): rhp18-40 (unknown, Not assayed or wild type, cell growth assay) PMID:17277362; rhp18-1 (amino_acid_mutation, Not assayed or wild type, cell growth assay) PMID:17277362; rhp18delta (deletion, competitive growth assay) PMID:20537132; 3 more
- red5 (zinc finger CCCH domain-containing protein): red5-2 (amino_acid_mutation, Not assayed or wild type, cell growth assay) PMID:23658229
- rad25: rad25delta (deletion, cell growth assay) PMID:22182414
- prw1: prw1delta (deletion, cell growth assay) PMID:12773392; prw1delta (deletion, cell growth assay) PMID:17450151
- wdr70 (WD repeat-containing protein): wdr70delta (deletion, cell growth assay) PMID:27098497
- SPOM_SPBC409.08: SPBC409.08delta (deletion, cell growth assay) PMID:27188733
- pab1: pab1delta (deletion, cell growth assay) PMID:23173672
- brc1: brc1delta (deletion, cell growth assay) PMID:22927644; brc1delta (deletion, cell growth assay) PMID:25965521
- psm3: psm3-S626P (amino_acid_mutation, Not assayed or wild type, cell growth assay) PMID:31072933; psm3-A634E (amino_acid_mutation, Not assayed or wild type, cell growth assay) PMID:31072933; psm3-G646E (amino_acid_mutation, Not assayed or wild type, cell growth assay) PMID:31072933; 3 more
- rhp14: rhp14delta (deletion, competitive growth assay) PMID:20537132; rhp14delta (deletion, cell growth assay) PMID:25203555; rad14-G (unknown, Not assayed or wild type, cell growth assay) PMID:166019
- rad17: rad17delta (deletion, competitive growth assay) PMID:20537132; rad17delta (deletion, cell growth assay) PMID:11884512; rad17delta (deletion, cell growth assay) PMID:10683155; 7 more
- SPOM_SPBC2A9.02: SPBC2A9.02delta (deletion, cell growth assay) PMID:23173672
- pst2: pst2delta (deletion, cell growth assay) PMID:23173672; pst2delta (deletion, cell growth assay) PMID:12773392
- ash2: ash2delta (deletion, cell growth assay) PMID:23173672
- pyp1: pyp1delta (deletion, cell growth assay) PMID:34984977
- sin1: sin1delta (deletion, cell growth assay) PMID:23703609
- rhp6: rhp6delta (deletion, cell growth assay) PMID:2184030; rhp6delta (deletion, cell growth assay) PMID:9755190; sng1- (nucleotide_mutation, Not assayed or wild type, cell growth assay) PMID:9710635; 3 more
- ubc13 (ubiquitin-conjugating enzyme Ubc13): ubc13delta (deletion, competitive growth assay) PMID:20537132; ubc13delta (deletion, cell growth assay) PMID:16641370
- elf1: elf1delta (deletion, cell growth assay) PMID:29844133
- SPOM_SPAC4H3.04C: SPAC4H3.04cdelta (deletion, cell growth assay) PMID:34984977
- trk1: trk1delta (deletion, cell growth assay) PMID:23173672
- hsk1: hsk1-1312 (amino_acid_mutation, Not assayed or wild type, cell growth assay) PMID:11027263; hsk1-89 (amino_acid_mutation, Not assayed or wild type, cell growth assay) PMID:22279046; hsk1-89 (amino_acid_mutation, Not assayed or wild type, cell growth assay) PMID:19422421
- nse4: nse4-3 (unknown, Not assayed or wild type, cell growth assay) PMID:25002536
- msh6: msh6delta (deletion, cell growth assay) PMID:18675827
- apc14: apc14delta (deletion, cell growth assay) PMID:23173672
- pek1: pek1delta (deletion, cell growth assay) PMID:34984977
- rad16: rad10-198 (nucleotide_mutation, Not assayed or wild type, cell growth assay) PMID:166019; rad10-198 (nucleotide_mutation, Not assayed or wild type, cell growth assay) PMID:9658208; rad10-198 (nucleotide_mutation, Not assayed or wild type, cell growth assay) PMID:8114734; 11 more
- set9: set9delta (deletion, cell growth assay) PMID:19250904
- nrl1: nrl1delta (deletion, competitive growth assay) PMID:20537132
- dcd1: dcd1delta (deletion, competitive growth assay) PMID:20537132; dcd1delta (deletion, cell growth assay) PMID:22927644
- tel2: tel2+ (wild_type, Knockdown, cell growth assay) PMID:17189249; tel2-C307Y (amino_acid_mutation, Not assayed or wild type, cell growth assay) PMID:31332096
- clr6: clr6-1 (amino_acid_mutation, Not assayed or wild type, cell growth assay) PMID:29844133; clr6-1 (amino_acid_mutation, Not assayed or wild type, cell growth assay) PMID:12773392; clr6-1 (amino_acid_mutation, Not assayed or wild type, cell growth assay) PMID:19723888; 2 more
- dbl1: dbl1delta (deletion, cell growth assay) PMID:23628481
- hem13: hem13-1 (amino_acid_mutation, Overexpression, cell growth assay) PMID:28377506
- fbp1: fbp1delta (deletion, cell growth assay) PMID:34984977
- swi1: swi1delta (deletion, cell growth assay) PMID:18045993; swi1delta (deletion, cell growth assay) PMID:19422421; swi1delta (deletion, cell growth assay) PMID:22927644; 3 more
- shd1: shd1delta (deletion, cell growth assay) PMID:34984977
- dss1: dss1-49 (partial_amino_acid_deletion, Not assayed or wild type, cell growth assay) PMID:15990877
- ers1: ers1delta (deletion, cell growth assay) PMID:23173672
- rad51: rad51delta (deletion, cell growth assay) PMID:8233794; rad51delta (deletion, cell growth assay) PMID:11073995; rad51delta (deletion, cell growth assay) PMID:9870697; 9 more
- arp8: arp8delta (deletion, cell growth assay) PMID:19933844
- ncRNA.1343: ncRNA-1343delta (deletion, cell growth assay) PMID:34984977
- ste20: ste20delta (deletion, cell growth assay) PMID:23703609
- pht1: pht1delta (deletion, cell growth assay) PMID:34984977; pht1delta (deletion, cell growth assay) PMID:23173672
- rpl3202: rpl3202delta (deletion, cell growth assay) PMID:34984977
- exo1: exo1delta (deletion, cell growth assay) PMID:17277362
- cul3: cul3delta (deletion, competitive growth assay) PMID:20537132; cul3delta (deletion, cell growth assay) PMID:9990507
- rad15: rad15.P (unknown, Not assayed or wild type, cell growth assay) PMID:9092625; rad15-P (amino_acid_mutation, Not assayed or wild type, cell growth assay) PMID:166019; rhp3-Arg58 (nucleotide_mutation, Not assayed or wild type, cell growth assay) PMID:1534406; 3 more
- htb1: htb1-G52D (amino_acid_mutation, Not assayed or wild type, cell growth assay) PMID:40402811; htb1-G52D (amino_acid_mutation, Not assayed or wild type, cell growth assay) PMID:38718864; htb1-P102L (amino_acid_mutation, Not assayed or wild type, cell growth assay) PMID:40402811; 17 more
- rad60: rad60-E380R (amino_acid_mutation, Not assayed or wild type, cell growth assay) PMID:27398807
- mlo3: mlo3delta (deletion, competitive growth assay) PMID:20537132; mlo3delta (deletion, cell growth assay) PMID:23173672
- mis4: mis4-F616S (amino_acid_mutation, Not assayed or wild type, cell growth assay) PMID:29735656; mis4-242 (amino_acid_mutation, cell growth assay) PMID:7865880; mis4-L1188R (amino_acid_mutation, Not assayed or wild type, cell growth assay) PMID:29735656; 1 more
- myo1: myo1delta (deletion, cell growth assay) PMID:23173672
- set3: set3delta (deletion, cell growth assay) PMID:23173672
- reb1: reb1delta (deletion, cell growth assay) PMID:34984977
- mgr2: mgr2delta (deletion, competitive growth assay) PMID:20537132
- SPOM_SPAC27E2.03C: ola1delta (deletion, cell growth assay) PMID:34984977
- hus5: hus5.17 (nucleotide_mutation, Not assayed or wild type, cell growth assay) PMID:1427071; hus5.17 (nucleotide_mutation, Not assayed or wild type, cell growth assay) PMID:12597774; hus5.62 (amino_acid_mutation, Not assayed or wild type, cell growth assay) PMID:7768995; 2 more
- ulp1: ulp1delta (deletion, microscopy) PMID:11884512
- rad24: rad24delta (deletion, competitive growth assay) PMID:20537132; rad24delta (deletion, cell growth assay) PMID:22182414; rad24delta (deletion, cell growth assay) PMID:19584544; 4 more
- ulp2: ulp2delta (deletion, cell growth assay) PMID:23173672
- tor1: tor1delta (deletion, cell growth assay) PMID:34984977; tor1delta (deletion, cell growth assay) PMID:23703609; tor1delta (deletion, cell growth assay) PMID:19546237
- pdp1: pdp1delta (deletion, cell growth assay) PMID:19250904; pdp1delta (deletion, cell growth assay) PMID:22150589; pdp1-deltaPWWP (partial_amino_acid_deletion, Not assayed or wild type, cell growth assay) PMID:22150589
- pfl8: pfl8delta (deletion, cell growth assay) PMID:34984977
- pds5: pds5-1 (disruption, Not assayed or wild type, cell growth assay) PMID:11598020; pds5delta (deletion, cell growth assay) PMID:11861765
- kgd1: kgd1delta (deletion, cell growth assay) PMID:34984977
- wee1: wee1delta (deletion, cell growth assay) PMID:19723888; wee1delta (deletion, cell growth assay) PMID:26131711
- moe1: moe1delta (deletion, cell growth assay) PMID:34984977
- ies2: ies2delta (deletion, cell growth assay) PMID:19933844
- gad8: gad8delta (deletion, cell growth assay) PMID:23703609
- int6: int6delta (deletion, cell growth assay) PMID:34984977; int6+ (wild_type, Overexpression, cell growth assay) PMID:11071922
- ibp1: ibp1delta (deletion, cell growth assay) PMID:14508607
- rhp7: rad7-185 (unknown, Not assayed or wild type, cell growth assay) PMID:166019
- mms1: mms1delta (deletion, cell growth assay) PMID:19819763
- cdc13: cdc13-245 (amino_acid_mutation, Not assayed or wild type, cell growth assay) PMID:12023299
- eme1: eme1delta (deletion, cell growth assay) PMID:11719193
- mtg1: mtg1delta (deletion, cell growth assay) PMID:34984977
- swi10: swi10-154 (nucleotide_mutation, Not assayed or wild type, cell growth assay) PMID:8621070; swi10delta (deletion, cell growth assay) PMID:25203555; rad23-1 (partial_amino_acid_deletion, Not assayed or wild type, cell growth assay) PMID:8621070; 1 more
- rep2: rep2delta (deletion, competitive growth assay) PMID:20537132; rep2delta (deletion, cell growth assay) PMID:23173672
- mad1: mad1delta (deletion, cell growth assay) PMID:23173672
- pmr1 (P-type calcium transport ATPase Pmr1): pmr1delta (deletion, cell growth assay) PMID:23173672
- tif308: tif308delta (deletion, cell growth assay) PMID:34984977
- alm1: alm1delta (deletion, cell growth assay) PMID:23173672
- rad50: rad50-K1187E (amino_acid_mutation, Not assayed or wild type, cell growth assay) PMID:21441914; rad50delta (deletion, cell growth assay) PMID:14654689; rad50delta (deletion, cell growth assay) PMID:12861005; 3 more
- mcm6: mis5-268 (unknown, cell growth assay) PMID:7865880
- drp1: drp1-654 (amino_acid_mutation, Not assayed or wild type, cell growth assay) PMID:25269894
- tsr2: tsr2delta (deletion, cell growth assay) PMID:23173672
- cds1: cds1delta (deletion, cell growth assay) PMID:12181326; cds1delta (deletion, cell growth assay) PMID:22095079
- rad13: rad13-A (unknown, Not assayed or wild type, cell growth assay) PMID:166019; rad13-A (unknown, Not assayed or wild type, cell growth assay) PMID:9658208; rad13-A (unknown, Not assayed or wild type, cell growth assay) PMID:7623848; 11 more
- ssb3: ssb3delta (deletion, competitive growth assay) PMID:20537132; ssb3delta (deletion, cell growth assay) PMID:20885790; ssb3delta (deletion, cell growth assay) PMID:22927644
- tco89: tco89delta (deletion, cell growth assay) PMID:23173672
- php5: php5delta (deletion, cell growth assay) PMID:34984977
- ddb1: ddb1delta (deletion, competitive growth assay) PMID:20537132; ddb1delta (deletion, cell growth assay) PMID:12181326; ddb1delta (deletion, cell growth assay) PMID:25795664
- nse2: nse2-1 (unknown, Not assayed or wild type, cell growth assay) PMID:12966087; nse2-SA (amino_acid_mutation, Not assayed or wild type, cell growth assay) PMID:25002536
- dad5: dad5delta (deletion, cell growth assay) PMID:23173672
- SPOM_SPCC1494.08C: SPCC1494.08cdelta (deletion, cell growth assay) PMID:34984977
- rqh1: rad12-502 (amino_acid_mutation, Not assayed or wild type, cell growth assay) PMID:166019; rad12-502 (amino_acid_mutation, Not assayed or wild type, cell growth assay) PMID:9658208; rad12-502 (amino_acid_mutation, Not assayed or wild type, cell growth assay) PMID:7623848; 20 more
- exo5: exo5delta (deletion, cell growth assay) PMID:31563844
- pol1: swi7-1 (amino_acid_mutation, Not assayed or wild type, cell growth assay) PMID:23071723
- nse6: nse6delta (deletion, competitive growth assay) PMID:20537132; nse6delta (deletion, cell growth assay) PMID:25002536
- hst4: hst4delta (deletion, cell growth assay) PMID:17446861; hst4delta (deletion, cell growth assay) PMID:18344406
- alp13: alp13delta (deletion, cell growth assay) PMID:12773392
- rad54: rad54delta (deletion, competitive growth assay) PMID:20537132; rad54delta (deletion, cell growth assay) PMID:23173672; rad54delta (deletion, cell growth assay) PMID:9870697; 4 more
- swi3: swi3-146 (unknown, Not assayed or wild type, cell growth assay) PMID:23071723; swi3delta (deletion, competitive growth assay) PMID:20537132; swi3delta (deletion, cell growth assay) PMID:19422421; 2 more
- rad55: rad55delta (deletion, cell growth assay) PMID:23173672; rad55delta (deletion, cell growth assay) PMID:10430583; rad55delta (deletion, cell growth assay) PMID:15336631; 2 more
- man1: man1delta (deletion, cell growth assay) PMID:23173672
- psm1: psm1-G661E (amino_acid_mutation, Not assayed or wild type, cell growth assay) PMID:31072933
- rps2401: rps2401delta (deletion, cell growth assay) PMID:23173672
- rad1: rad1-1 (unknown, Not assayed or wild type, cell growth assay) PMID:166019; rad1-1 (unknown, Not assayed or wild type, cell growth assay) PMID:9658208; rad1-1 (unknown, Not assayed or wild type, cell growth assay) PMID:2355921; 11 more
- swi5 (protein Swi5): swi5- (unknown, Not assayed or wild type, Other) PMID:2598273
- uvi15: uvi15delta (deletion, cell growth assay) PMID:7898433
- rad52: rad52delta (deletion, cell growth assay) PMID:17307401; rad52delta (deletion, cell growth assay) PMID:8290356; rad22-67 (unknown, Not assayed or wild type, cell growth assay) PMID:9658208; 2 more
- cch1: cch1delta (deletion, cell growth assay) PMID:23173672
- ies6: ies6delta (deletion, cell growth assay) PMID:19933844
- rhp41: rhp41delta (deletion, competitive growth assay) PMID:20537132
- pin1: pin1delta (deletion, cell growth assay) PMID:11707530
- mus81: mus81-DD (amino_acid_mutation, Not assayed or wild type, cell growth assay) PMID:11719193; mus81delta (deletion, cell growth assay) PMID:19819763; mus81delta (deletion, cell growth assay) PMID:22927644; 4 more
- gpd1: gpd1delta (deletion, cell growth assay) PMID:34984977
- mus7: mus7delta (deletion, cell growth assay) PMID:19819763
- cnd3: cnd3-W717R (amino_acid_mutation, Not assayed or wild type, cell growth assay) PMID:25764183; cnd3-K627E (amino_acid_mutation, Not assayed or wild type, cell growth assay) PMID:25764183; cnd3-L269P (amino_acid_mutation, Not assayed or wild type, cell growth assay) PMID:25764183
- cdk9: cdk9-T212E (amino_acid_mutation, Not assayed or wild type, cell growth assay) PMID:18231579; cdk9-T212A (amino_acid_mutation, Not assayed or wild type, cell growth assay) PMID:18231579
- ssb1: ssb1-R339H (amino_acid_mutation, Not assayed or wild type, cell growth assay) PMID:9111307; ssb1-G78E (amino_acid_mutation, Not assayed or wild type, cell growth assay) PMID:22645654; ssb1-19 (amino_acid_mutation, Not assayed or wild type, cell growth assay) PMID:37200372; 6 more
- spt8: spt8delta (deletion, competitive growth assay) PMID:20537132
- irs4: irs4delta (deletion, cell growth assay) PMID:23173672
- shf1 (histone H2B-K119 ubiquitin ligase complex (HULC) subunit Shf1): shf1delta (deletion, cell growth assay) PMID:38718864
- tfs1: tfs1delta (deletion, cell growth assay) PMID:34984977
- mug33: mug33delta (deletion, competitive growth assay) PMID:20537132
- rad26: rad26delta (deletion, cell growth assay) PMID:7768995; rad26delta (deletion, cell growth assay) PMID:25795664; rad26-F18A-DEE15,24A-KKRK203-206AAAA (amino_acid_mutation, Not assayed or wild type, cell growth assay) PMID:41729970; 1 more
- dbl2: dbl2delta (deletion, cell growth assay) PMID:23628481
- nse5: nse5delta (deletion, cell growth assay) PMID:25002536; nse5delta (deletion, cell growth assay) PMID:22927644
- sen1: sen1delta (deletion, cell growth assay) PMID:23173672
- eso1: eso1-D147N (amino_acid_mutation, Not assayed or wild type, microscopy) PMID:20404181; eso1-G799D (amino_acid_mutation, Not assayed or wild type, microscopy) PMID:10779336
- pob3: pob3delta (deletion, cell growth assay) PMID:17614284
- csn1: csn1delta (deletion, competitive growth assay) PMID:20537132; csn1delta (deletion, cell growth assay) PMID:25795664
- cdc20: cdc20-deltaN-term (partial_amino_acid_deletion, Not assayed or wild type, cell growth assay) PMID:11416129; cdc20-P287R (amino_acid_mutation, Not assayed or wild type, cell growth assay) PMID:34228709; cdc20-P7 (unknown, cell growth assay) PMID:21725325
- bot1: bot1delta (deletion, cell growth assay) PMID:34984977
- csn2: csn2delta (deletion, cell growth assay) PMID:32047038
- cnd2: cnd2-1 (amino_acid_mutation, Not assayed or wild type, cell growth assay) PMID:12000964
- mst1: mst1-L344S (amino_acid_mutation, Not assayed or wild type, cell growth assay) PMID:33723569
- nbs1: nbs1-R27A (amino_acid_mutation, Not assayed or wild type, cell growth assay) PMID:19804756; nbs1-delta-FHA (partial_amino_acid_deletion, Knockdown, cell growth assay) PMID:19804755; nbs1delta (deletion, cell growth assay) PMID:18378696; 9 more
- cut2: cut2-EA2 (amino_acid_mutation, Not assayed or wild type, cell growth assay) PMID:15329725
- rad57: rad57delta (deletion, competitive growth assay) PMID:20537132
- aah3: aah3delta (deletion, cell growth assay) PMID:23173672
- sfh1: sfh1-7 (amino_acid_mutation, Not assayed or wild type, cell growth assay) PMID:30155942; sfh1-13 (amino_acid_mutation, Not assayed or wild type, cell growth assay) PMID:30155942; sfh1-12 (amino_acid_mutation, Not assayed or wild type, cell growth assay) PMID:30155942
- rps2402: rps2402delta (deletion, cell growth assay) PMID:34984977
- arz1: arz1delta (deletion, cell growth assay) PMID:23173672
- cbp1: cbp1delta (deletion, cell growth assay) PMID:25795664
- hrp3: hrp3delta (deletion, cell growth assay) PMID:23173672
- mrc1: mrc1delta (deletion, cell growth assay) PMID:34984977
- rad3: rad3delta (deletion, cell growth assay) PMID:24074952; rad3delta (deletion, cell growth assay) PMID:17189249; rad3delta (deletion, cell growth assay) PMID:37200372; 16 more
- pcn1: pcn1-29 (amino_acid_mutation, Not assayed or wild type, cell growth assay) PMID:10449724; pcn1-3 (amino_acid_mutation, Not assayed or wild type, cell growth assay) PMID:9563836; pcn1-24 (amino_acid_mutation, Not assayed or wild type, cell growth assay) PMID:10449724; 17 more
- hba1: caf1-21 (partial_amino_acid_deletion, Not assayed or wild type, cell growth assay) PMID:9211790; caf1-21 (partial_amino_acid_deletion, Not assayed or wild type, cell growth assay) PMID:9894913; hba1delta (deletion, cell growth assay) PMID:9894913
- cut14: cut14-L617P (amino_acid_mutation, Not assayed or wild type, cell growth assay) PMID:30914423; cut14-Y1 (amino_acid_mutation, Not assayed or wild type, cell growth assay) PMID:22645654
- chk1 (protein kinase Chk1): chk1::ura4 (disruption, Not assayed or wild type, microscopy) PMID:8497322; chk1::ura4 (disruption, Not assayed or wild type, cell growth assay) PMID:8497322; chk1-S345A (amino_acid_mutation, Not assayed or wild type, cell growth assay) PMID:11553781; 13 more
- tif310 (translation initiation factor eIF3j (p35)): tif310delta (deletion, cell growth assay) PMID:34984977
- est1: est1delta (deletion, competitive growth assay) PMID:20537132
- mmd1: mmd1delta (deletion, competitive growth assay) PMID:20537132
- SPOM_SPAC10F6.14C: SPAC10F6.14cdelta (deletion, cell growth assay) PMID:34984977
- rad8: rad8-190 (unknown, Not assayed or wild type, cell growth assay) PMID:166019; rad8-190 (unknown, Not assayed or wild type, cell growth assay) PMID:9658208; rad8-190 (unknown, Not assayed or wild type, cell growth assay) PMID:8290359; 5 more
- spt20: spt20delta (deletion, cell growth assay) PMID:23173672
- sty1: sty1delta (deletion, cell growth assay) PMID:19723888; sty1delta (deletion, cell growth assay) PMID:8557102; spc1-M13 (unknown, Not assayed or wild type, cell growth assay) PMID:9154834
- gcn5: gcn5delta (deletion, cell growth assay) PMID:38718864
- crm1: caf2-3 (unknown, Not assayed or wild type, cell growth assay) PMID:9211790
- nup132: nup132delta (deletion, competitive growth assay) PMID:20537132
- trr1: caf4-83 (unknown, Not assayed or wild type, cell growth assay) PMID:9211790; trr1delta (deletion, cell growth assay) PMID:9894913
- gld1: gld1delta (deletion, cell growth assay) PMID:34984977
- mre11: mre11-D65N (amino_acid_mutation, Not assayed or wild type, cell growth assay) PMID:9826747; mre11-D65N (amino_acid_mutation, Not assayed or wild type, cell growth assay) PMID:19211838; mre11delta (deletion, cell growth assay) PMID:18378696; 27 more
- nse1: nse1-1 (unknown, Not assayed or wild type, cell growth assay) PMID:25002536; nse1-1 (unknown, Not assayed or wild type, cell growth assay) PMID:12966087; nse1-deltaRING (partial_amino_acid_deletion, Not assayed or wild type, cell growth assay) PMID:18667531; 1 more
- meu1: meu1delta (deletion, cell growth assay) PMID:23173672
- rad21: rad21- (unknown, Not assayed or wild type, cell growth assay) PMID:8290359; rad21-45 (amino_acid_mutation, Not assayed or wild type, cell growth assay) PMID:9658208; rad21-RREE (amino_acid_mutation, Not assayed or wild type, cell growth assay) PMID:15329725
- hus1: hus1delta (deletion, competitive growth assay) PMID:20537132; hus1delta (deletion, cell growth assay) PMID:9092625; hus1delta (deletion, cell growth assay) PMID:21098122; 2 more
- dep1: dep1delta (deletion, competitive growth assay) PMID:20537132
- smc5: smc5-S610G (amino_acid_mutation, Not assayed or wild type, cell growth assay) PMID:28134253; smc5-Y612G (amino_acid_mutation, Not assayed or wild type, cell growth assay) PMID:28134253; smc5-R609E,R615E (amino_acid_mutation, Not assayed or wild type, cell growth assay) PMID:28134253
- imp1 (importin alpha family nuclear import signal receptor adaptor Imp1): imp1delta (deletion, competitive growth assay) PMID:20537132
- hos2: hos2delta (deletion, cell growth assay) PMID:19723888
- moc3: moc3delta (deletion, cell growth assay) PMID:16273369
- cut8: cut8delta (deletion, cell growth assay) PMID:17178839
- crb2: crb2-T215A,T235A (amino_acid_mutation, Not assayed or wild type, cell growth assay) PMID:24074952; crb2-T187A (amino_acid_mutation, Not assayed or wild type, cell growth assay) PMID:24074952; crb2-V184K (amino_acid_mutation, Not assayed or wild type, cell growth assay) PMID:24074952; 22 more
- smc6: rad18- (unknown, Not assayed or wild type, cell growth assay) PMID:8290359; rad18-X (unknown, Not assayed or wild type, cell growth assay) PMID:166019; rad18-X (unknown, Not assayed or wild type, cell growth assay) PMID:9658208; 5 more
- vps4: vps4delta (deletion, competitive growth assay) PMID:20537132
- slx8: slx8-R247G (amino_acid_mutation, Not assayed or wild type, cell growth assay) PMID:28552615
- pst1: pst1-2 (unknown, Not assayed or wild type, cell growth assay) PMID:17450151
- iec1: iec1delta (deletion, cell growth assay) PMID:19933844
- rhn1: rhn1delta (deletion, cell growth assay) PMID:22912768
- rad2: rad2-44 (unknown, Not assayed or wild type, cell growth assay) PMID:166019; rad2-44 (unknown, Not assayed or wild type, cell growth assay) PMID:7623848; rad2delta (deletion, competitive growth assay) PMID:20537132; 1 more
- sfr1: sfr1delta (deletion, cell growth assay) PMID:18231579; sfr1delta (deletion, cell growth assay) PMID:18769921
- cdr2 (serine/threonine protein kinase Cdr2): cdr2delta (deletion, cell growth assay) PMID:12589755
- trt1 (telomerase reverse transcriptase Trt1): trt1delta (deletion, competitive growth assay) PMID:20537132
- ctp1: ctp1-deltaN60 (partial_amino_acid_deletion, Not assayed or wild type, cell growth assay) PMID:25580577; ctp1-25 (partial_amino_acid_deletion, Not assayed or wild type, cell growth assay) PMID:27325741; ctp1delta (deletion, competitive growth assay) PMID:20537132; 7 more
- rdl2: rdl2delta (deletion, cell growth assay) PMID:34984977
- pof3: pof3delta (deletion, cell growth assay) PMID:11809834
- abp2: abp2delta (deletion, cell growth assay) PMID:9488484
- srs2: srs2delta (deletion, cell growth assay) PMID:23173672; srs2delta (deletion, cell growth assay) PMID:18769921
- rfc3: rfc3-1 (amino_acid_mutation, Not assayed or wild type, cell growth assay) PMID:10588638
- uve1: uve1delta (deletion, cell growth assay) PMID:9870697; uve1delta (deletion, cell growth assay) PMID:10652237; uve1delta (deletion, cell growth assay) PMID:18769921
- ppr6 (PPR-repeat protein ppr6): ppr6delta (deletion, cell growth assay) PMID:23173672
- hob1: hob1delta (deletion, microscopy) PMID:12569356
- hrq1: hrq1delta (deletion, cell growth assay) PMID:32541066
- sck2: sck2delta (deletion, cell growth assay) PMID:34984977
- pmt3: pmt3delta (deletion, cell growth assay) PMID:41330900
- nse3 (Smc5-6 complex non-SMC MAGE family subunit Nse3): nse3-1 (unknown, Not assayed or wild type, cell growth assay) PMID:25002536; nse3-Y264A,L265A (amino_acid_mutation, Not assayed or wild type, cell growth assay) PMID:21364888; nse3delta (deletion, cell growth assay) PMID:15331764; 2 more
- rps1502: rps1502delta (deletion, cell growth assay) PMID:34984977
- mcl1: mcl1-101 (amino_acid_mutation, Not assayed or wild type, cell growth assay) PMID:15915339
- fml1: fml1delta (deletion, cell growth assay) PMID:32541066
- rhp23: rhp23delta (deletion, competitive growth assay) PMID:20537132; rhp23delta (deletion, cell growth assay) PMID:10652237
- bdf2: bdf2delta (deletion, cell growth assay) PMID:22095079
- rad4: rad4-T15V (amino_acid_mutation, Not assayed or wild type, cell growth assay) PMID:24074952; rad4-R22E (amino_acid_mutation, Not assayed or wild type, cell growth assay) PMID:24074952; rad4-K56A (amino_acid_mutation, Not assayed or wild type, cell growth assay) PMID:24074952; 14 more
- bir1: bir1-46 (amino_acid_mutation, Not assayed or wild type, cell growth assay) PMID:16199877; cut17-275 (amino_acid_mutation, Not assayed or wild type, cell growth assay) PMID:11554922

Further genes annotated to more specific terms (4):
- gcn2 (eIF2 alpha kinase Gcn2)
- hpz1 (zf-PARP type zinc finger protein Hpz1, implicated in DNA repair)
- rev1 (deoxycytidyl transferase Rev1)
- rev3 (DNA polymerase zeta catalytic subunit Rev3)

Identifier: FYPO:0000268
Synonyms: decreased vegetative cell population growth during cellular response to UV; hypersensitive to UV during vegetative growth; increased sensitivity to UV irradiation during vegetative growth; sensitive to ultraviolet light during vegetative growth
Parent terms: is a sensitive to stress during vegetative growth; is a sensitive to UV
Child terms with annotated genes: sensitive to UV during mitotic G1 phase (2); sensitive to UV during late mitotic G2 phase (2); sensitive to UV during mitotic S phase (5)
